Organism: Rattus norvegicus
Source: miEAA, GO Annotations indirect mature

microRNAs (22):
rno-let-7d-5p, rno-miR-1-3p, rno-miR-10b-5p, rno-miR-124-3p, rno-miR-133a-5p, rno-miR-134-5p, rno-miR-143-3p, rno-miR-15b-5p, rno-miR-16-5p, rno-miR-187-3p, rno-miR-199a-5p, rno-miR-19b-3p, rno-miR-206-3p, rno-miR-24-3p, rno-miR-290, rno-miR-29a-3p, rno-miR-30c-5p, rno-miR-34a-5p, rno-miR-350, rno-miR-375-3p, rno-miR-376b-5p, rno-miR-542-3p

microRNA set: peptidyl-serine phosphorylation (GO:0018105)
